Organism: Homo sapiens
Source: DisGeNET, all sources
Class: Disease or Syndrome

Score 0.1 to 0.3 (1):
FBN1

Score below 0.1, mostly text-mined (17):
- TGFBR2 (transforming growth factor beta receptor 2)
- SMAD3 (SMAD family member 3)
- MYH11 (myosin heavy chain 11)
- TGFB2 (transforming growth factor beta 2)
- ACTA2 (actin alpha 2, smooth muscle)
- AKT2 (AKT serine/threonine kinase 2)
- BGN (biglycan)
- COL5A2 (collagen type V alpha 2 chain)
- EGF (epidermal growth factor)
- ELN (elastin)
- TNC (tenascin C)
- LOX (lysyl oxidase)
- LTBP3 (latent transforming growth factor beta binding protein 3)
- MMP9 (matrix metallopeptidase 9)
- S100A12 (S100 calcium binding protein A12)
- SPATC1L (spermatogenesis and centriole associated 1 like)
- RNASE13 (ribonuclease A family member 13 (inactive))

Disease: Dissecting aortic aneurysm
UMLS: C0012736
